# L-glutamate import across plasma membrane

Organism: Canis lupus familiaris
Source: Gene Ontology annotations
Aspect: biological process
Evidence codes: IEA electronic annotation; ISS sequence or structural similarity

The directed movement of L-glutamate from outside of a cell, across the plasma membrane and into the cytosol.

Genes annotated directly (4):
- SLC1A1 (solute carrier family 1 member 1): involved in, IEA
- SLC1A2 (solute carrier family 1 member 2): involved in, IEA
- SLC1A3 (solute carrier family 1 member 3): involved in, IEA
- SLC1A6 (solute carrier family 1 member 6): involved in, IEA; ISS

Identifier: GO:0098712
Synonyms: L-glutamate import into cell; L-glutamate(1-) import into cell
Parent terms: is a L-glutamate transmembrane transport; is a amino acid import across plasma membrane
